NUP210 (Homo sapiens): relations recorded in curated interaction databases

NUP210 interacts with ACP3 (BioGRID) [PMID 28675297]; ADRB2 (BioGRID) [PMID 23798571]; AKAP1 (BioGRID) [PMID 34079125]; ANPEP (BioGRID) [PMID 34709727]; ATG16L1 (BioGRID) [PMID 30196744]; ATG2A (IntAct) [PMID 31412244]; ATP2A1 (BioGRID) [PMID 34079125]; BCAR1 (BioGRID) [PMID 33001583]; BIRC3 (BioGRID) [PMID 30948266]; CALR3 (BioGRID) [PMID 31056421, 34079125]; CALU (BioGRID) [PMID 34079125]; CAMK1 (IntAct/BioGRID) [PMID 32707033]; CANX (BioGRID) [PMID 35271311]; CCNF (BioGRID) [PMID 36114006]; CD81 (IntAct) [PMID 32900848]; CDC42 (BioGRID) [PMID 31871319]; CDC7 (IntAct/BioGRID) [PMID 32707033]; CDK1 (HPRD) [PMID 8672508]; CEP162 (IntAct/BioGRID) [PMID 26638075]; CFTR (IntAct/BioGRID) [PMID 26618866, 36012204]; CHMP4C (BioGRID) [PMID 31586073]; CIT (BioGRID) [PMID 31586073]; CLEC16A (BioGRID) [PMID 36538041]; CLEC4E (BioGRID) [PMID 34709727]; COQ8A (IntAct/BioGRID) [PMID 32707033].
NUP210 interacts with COX4I1 (BioGRID) [PMID 34079125]; CSAG1 (IntAct) [PMID 32761762]; CTSB (BioGRID) [PMID 34709727]; CTSS (BioGRID) [PMID 34709727]; CUL3 (BioGRID) [PMID 35563538]; CUL4B (BioGRID) [PMID 30945288]; CUL7 (BioGRID) [PMID 24711643]; DCPS (BioGRID) [PMID 29478914]; DDOST (BioGRID) [PMID 35271311]; DERL1 (BioGRID) [PMID 34079125]; DISC1 (IntAct/BioGRID) [PMID 29961565]; DNAJB11 (BioGRID) [PMID 33957083]; DNAJB12 (BioGRID) [PMID 33957083]; DNAJB14 (BioGRID) [PMID 33957083]; DNAJB9 (BioGRID) [PMID 33957083]; DNAJC10 (BioGRID) [PMID 33957083]; DNAJC18 (BioGRID) [PMID 33957083]; DNAJC25 (BioGRID) [PMID 33957083]; DNAJC3 (BioGRID) [PMID 33957083]; DNAJC30 (BioGRID) [PMID 33957083]; DOT1L (BioGRID) [PMID 35850772]; DPP4 (BioGRID) [PMID 34709727]; E2F4 (BioGRID) [PMID 35253629]; ECT2 (BioGRID) [PMID 31586073]; EED (BioGRID) [PMID 24457600].
NUP210 interacts with EGFR (IntAct/BioGRID) [PMID 35384245]; EMC1 (BioGRID) [PMID 27342126]; EPHA10 (IntAct/BioGRID) [PMID 35384245]; ERBB3 (IntAct/BioGRID) [PMID 35384245]; ERGIC2 (BioGRID) [PMID 34079125]; ESR2 (BioGRID) [PMID 29509190]; ETFA (BioGRID) [PMID 26344197]; EWSR1 (BioGRID) [PMID 24999758]; EXOSC5 (BIND/IntAct/BioGRID/HPRD) [PMID 15231747]; EZH2 (BioGRID) [PMID 27634302]; FANCD2 (BioGRID) [PMID 31180492]; FBXO2 (BioGRID) [PMID 33961781]; FBXO6 (IntAct/BioGRID) [PMID 22268729, 30833792, 32409323]; FLNB (BioGRID) [PMID 22939629]; FLT3 (IntAct/BioGRID) [PMID 32707033]; FN1 (IntAct/BioGRID) [PMID 19738201]; FRK (IntAct/BioGRID) [PMID 32707033]; G3BP1 (IntAct) [PMID 34901782]; G3BP2 (IntAct) [PMID 34901782]; GABARAP (IntAct) [PMID 20562859]; GABARAPL1 (IntAct) [PMID 20562859]; GABARAPL2 (IntAct) [PMID 20562859]; HARS2 (BioGRID) [PMID 33961781]; HIF1A (BioGRID) [PMID 27320910]; HNRNPL (BioGRID) [PMID 28611215].
NUP210 interacts with HSPA13 (BioGRID) [PMID 33957083]; HSPA5 (BioGRID) [PMID 33957083]; IGF1R (IntAct/BioGRID) [PMID 35384245]; INSR (IntAct/BioGRID) [PMID 35384245]; ITFG1 (BioGRID) [PMID 25437307]; ITGA4 (BioGRID) [PMID 22623428]; KCNK3 (IntAct) [PMID 36012204]; KPNB1 (IntAct/BioGRID) [PMID 26496610]; KYNU (BioGRID) [PMID 22939629]; LACTB2 (BioGRID) [PMID 22939629]; LAMP1 (IntAct/BioGRID) [PMID 29568061]; LARP7 (BioGRID) [PMID 29845934]; LGR4 (BioGRID) [PMID 24639526]; LMBR1L (BioGRID) [PMID 31073040]; LRRC31 (BioGRID) [PMID 33005030]; LRRC59 (BioGRID) [PMID 34079125]; MAP1LC3B (IntAct) [PMID 20562859]; MAPRE1 (BioGRID) [PMID 35271311]; MET (IntAct/BioGRID) [PMID 35384245]; METTL14 (IntAct/BioGRID) [PMID 29507755]; MKNK1 (IntAct/BioGRID) [PMID 32707033]; MS4A4A (IntAct/BioGRID) [PMID 30833792]; MTDH (BioGRID) [PMID 22199357]; NAPA (BioGRID) [PMID 35271311]; NFATC1 (BioGRID) [PMID 27637333].
NUP210 interacts with NKX2-1 (BioGRID) [PMID 28192407]; NOCT (IntAct/BioGRID) [PMID 28514442, 33961781]; NONO (BioGRID) [PMID 26344197]; NOP56 (BioGRID) [PMID 34079125]; NR3C1 (BioGRID) [PMID 28611094]; NRBP2 (IntAct/BioGRID) [PMID 32707033]; NTRK1 (BioGRID) [PMID 25921289]; NTRK3 (IntAct/BioGRID) [PMID 35384245]; NUDCD2 (BioGRID) [PMID 22939629]; NUMA1 (BioGRID) [PMID 35271311]; NUP107 (IntAct/BioGRID) [PMID 26496610]; NUP153 (IntAct/BioGRID) [PMID 26496610]; NUP155 (BioGRID) [PMID 34079125]; NUP35 (BioGRID) [PMID 32344865]; OBSL1 (BioGRID) [PMID 24711643]; OS9 (BioGRID) [PMID 23097496]; P2RY6 (IntAct/BioGRID) [PMID 30833792]; PDGFRB (IntAct/BioGRID) [PMID 35384245]; PDIA4 (BioGRID) [PMID 34079125]; PHB1 (BioGRID) [PMID 27025967]; PINK1 (BioGRID) [PMID 31300519]; PLD4 (BioGRID) [PMID 35007762]; PLEKHA4 (BioGRID) [PMID 31091453]; POMK (IntAct/BioGRID) [PMID 32707033]; PRC1 (BioGRID) [PMID 31586073].
NUP210 interacts with PTPRN (IntAct/BioGRID) [PMID 27880917]; PTPRO (BioGRID) [PMID 28675297]; PTPRU (BioGRID) [PMID 28675297]; RAN (BioGRID) [PMID 35271311]; RANBP1 (BioGRID) [PMID 35271311]; RHOA (BioGRID) [PMID 31871319]; RHOBTB3 (IntAct/BioGRID) [PMID 28514442]; RNF4 (BioGRID) [PMID 29180619]; RPN1 (BioGRID) [PMID 34079125]; RPN2 (BioGRID) [PMID 34079125]; RPS6KL1 (IntAct/BioGRID) [PMID 32707033]; SARS1 (BioGRID) [PMID 26344197]; SEC61B (BioGRID) [PMID 34079125]; SECTM1 (IntAct/BioGRID) [PMID 30833792]; SEH1L (IntAct/BioGRID) [PMID 26496610]; SFPQ (BioGRID) [PMID 26344197]; SIRT6 (BioGRID) [PMID 34244565]; SIRT7 (BioGRID) [PMID 22586326]; SLC15A3 (IntAct/BioGRID) [PMID 30833792]; SLC16A11 (IntAct) [PMID 28666119]; SLFN11 (BioGRID) [PMID 33536335]; SMYD4 (IntAct/BioGRID) [PMID 24981860]; ST7 (BioGRID) [PMID 29395067]; STIP1 (BioGRID) [PMID 33239621]; STK32C (IntAct/BioGRID) [PMID 32707033].
NUP210 interacts with SYNE3 (BioGRID) [PMID 34079125]; TBK1 (IntAct/BioGRID) [PMID 32707033]; TCTN1 (IntAct/BioGRID) [PMID 26638075]; TFRC (BioGRID) [PMID 34709727]; TGOLN2 (BioGRID) [PMID 35696571]; TIPARP (BioGRID) [PMID 35439318]; TMEM106B (BioGRID) [PMID 33545068]; TMEM41B (BioGRID) [PMID 30352685]; TRIM67 (BioGRID) [PMID 36215168]; TRIP6 (BioGRID/HPRD) [PMID 11782456]; UBE2I (IntAct/BioGRID) [PMID 26496610]; ULK3 (BioGRID) [PMID 35271311]; UNC93B1 (IntAct/BioGRID) [PMID 30833792]; VAPA (BioGRID) [PMID 34079125]; VCAM1 (IntAct) [PMID 22623428]; VIRMA (BioGRID) [PMID 29507755]; VRK2 (BioGRID) [PMID 35271311]; VTCN1 (BioGRID) [PMID 32938586]; XPO1 (BioGRID) [PMID 35271311]; ZDHHC5 (IntAct) [PMID 31402609]; ZNF302 (IntAct/BioGRID) [PMID 30021884]; ZNF598 (BioGRID) [PMID 28685749]; ZRANB1 (BioGRID) [PMID 35944360].
NUP210 is in a complex with AAAS (IntAct) [PMID 12791264, 14681455, 23090414, 24315095, 26416747, 27016207 and 3 more]; AHCTF1 (IntAct) [PMID 12791264, 14681455, 23090414, 24315095, 26416747, 27016207 and 3 more]; GLE1 (IntAct) [PMID 12791264, 14681455, 23090414, 24315095, 26416747, 27016207 and 3 more]; NDC1 (IntAct) [PMID 12791264, 14681455, 23090414, 24315095, 26416747, 27016207 and 3 more]; NUP107 (IntAct) [PMID 12791264, 14681455, 23090414, 24315095, 26416747, 27016207 and 3 more]; NUP133 (IntAct) [PMID 12791264, 14681455, 23090414, 24315095, 26416747, 27016207 and 3 more]; NUP153 (IntAct) [PMID 12791264, 14681455, 23090414, 24315095, 26416747, 27016207 and 3 more]; NUP155 (IntAct) [PMID 12791264, 14681455, 23090414, 24315095, 26416747, 27016207 and 3 more]; NUP160 (IntAct) [PMID 12791264, 14681455, 23090414, 24315095, 26416747, 27016207 and 3 more]; NUP188 (IntAct) [PMID 12791264, 14681455, 23090414, 24315095, 26416747, 27016207 and 3 more]; NUP205 (IntAct) [PMID 12791264, 14681455, 23090414, 24315095, 26416747, 27016207 and 3 more]; NUP214 (IntAct) [PMID 12791264, 14681455, 23090414, 24315095, 26416747, 27016207 and 3 more]; NUP35 (IntAct) [PMID 12791264, 14681455, 23090414, 24315095, 26416747, 27016207 and 3 more]; NUP37 (IntAct) [PMID 12791264, 14681455, 23090414, 24315095, 26416747, 27016207 and 3 more]; NUP42 (IntAct) [PMID 12791264, 14681455, 23090414, 24315095, 26416747, 27016207 and 3 more]; NUP43 (IntAct) [PMID 12791264, 14681455, 23090414, 24315095, 26416747, 27016207 and 3 more]; NUP50 (IntAct) [PMID 12791264, 14681455, 23090414, 24315095, 26416747, 27016207 and 3 more]; NUP54 (IntAct) [PMID 12791264, 14681455, 23090414, 24315095, 26416747, 27016207 and 3 more]; NUP58 (IntAct) [PMID 12791264, 14681455, 23090414, 24315095, 26416747, 27016207 and 3 more]; NUP62 (IntAct) [PMID 12791264, 14681455, 23090414, 24315095, 26416747, 27016207 and 3 more]; NUP85 (IntAct) [PMID 12791264, 14681455, 23090414, 24315095, 26416747, 27016207 and 3 more]; NUP88 (IntAct) [PMID 12791264, 14681455, 23090414, 24315095, 26416747, 27016207 and 3 more]; NUP93 (IntAct) [PMID 12791264, 14681455, 23090414, 24315095, 26416747, 27016207 and 3 more]; POM121 (IntAct) [PMID 12791264, 14681455, 23090414, 24315095, 26416747, 27016207 and 3 more]; RAE1 (IntAct) [PMID 12791264, 14681455, 23090414, 24315095, 26416747, 27016207 and 3 more].
NUP210 is in a complex with RANBP2 (IntAct) [PMID 12791264, 14681455, 23090414, 24315095, 26416747, 27016207 and 3 more]; SEC13 (IntAct) [PMID 12791264, 14681455, 23090414, 24315095, 26416747, 27016207 and 3 more]; SEH1L (IntAct) [PMID 12791264, 14681455, 23090414, 24315095, 26416747, 27016207 and 3 more]; TPR (IntAct) [PMID 12791264, 14681455, 23090414, 24315095, 26416747, 27016207 and 3 more].